Organism: Homo sapiens
Source: MSigDB 2026.2.Hs, GO biological process

Members (27):
CALCA, CARTPT, CCL3, DUSP18, ERFE, FBN1, FBXW7, FSTL3, GPR137, GPR137B, GPR55, IL4, KISS1, KISS1R, LILRB1, LILRB3, LILRB4, LRRC17, LTF, MAFB, STAC2, TCTA, TLR3, TLR4, TMEM178A,
TNFAIP6, ZNF675

Gene list: GOBP_NEGATIVE_REGULATION_OF_OSTEOCLAST_DIFFERENTIATION
negative regulation of osteoclast differentiation
Exact source: GO:0045671
